Organism: Rattus norvegicus
Source: Rat Genome Database disease ontology annotations
Evidence codes: ISO sequence orthology

Genes annotated directly (1):
- Vrk1 (VRK serine/threonine kinase 1): ISO from OMIM; ISO from ClinVar PMID:16199547

Disease: pontocerebellar hypoplasia type 1A
A pontocerebellar hypoplasia that is characterized by central and peripheral motor dysfunction, hypotonia, spasticity and failure to thrive, has material basis in homozygous or compound heterozygous mutation in the VRK1 gene.
Identifier: DOID:0060265
Synonyms: PCH1A; pontocerebellar hypoplasia with anterior horn cell disease; pontocerebellar hypoplasia with infantile spinal muscular atrophy
Parent terms: is a autosomal recessive disease; is a pontocerebellar hypoplasia type 1
